Compound: DESONIDE
Species: Homo sapiens
Database: DSigDB
Evidence: approved drug, PubChem bioassay activity

Targets (4):
- AR (androgen receptor): Potency 0.0237 uM
- ATAD5 (ATPase family AAA domain containing 5): Potency 0.0119 uM
- ESR1 (estrogen receptor 1): Potency 0.5956 uM
- NR3C1 (nuclear receptor subfamily 3 group C member 1): Ratio Potency (uM) 0.0200381 uM
